# GSX1 (GS homeobox 1)

Organism: Homo sapiens
Source: ChEA3 tissue library, muscle
Content: genes co-expressed with the factor in samples of this tissue

Co-expressed genes (300):
CST12P, IGKV3D-25, OR4P4, RP11-543F8.3, OR5F1, RPS26P30, RP5-1193P9.4, RP11-468N14.1, RP11-180I4.1, CEND1P1, OR6C64P, LDLRAD2, RP11-101E5.2, CTB-186H2.2, OR4C16, RP11-435O11.5, OR52J1P, OR5M12P, RP11-5K16.3, RP11-419N10.6, RP11-647P12.2, RP11-864N7.1, OR8H2, CST8, CU104787.1,
OR4C49P, RP11-208C17.4, RP11-617O8.1, OR7E103P, OR5BC1P, TRAV9-1, LL22NC03-30E12.10, H3P36, OR6C71P, FSCN3, OR2B3, DEFB110, RP11-583F24.4, VN1R36P, RP11-635O16.1, RP11-358N4.5, RAB28P4, IGHVIII-5-1, C10orf120, BIRC7, TTC39CP1, RP4-753D5.3, KAT7, BMS1P19, B3GNTL1P1,
CSAG3, RP11-753E22.2, CTD-3020H12.3, CPEB1, OR5BN2P, OR52J2P, SPACA1, AC012497.2, RAB28P2, ANK3, H3P6, AC012075.1, ATP5F1EP1, VN1R31P, CBX1P5, NEK4P3, RP11-107P7.2, OR6D1P, H2ACP1, RP11-583F24.5, SIX3, TMEM144, OR7E41P, OR10AF1P, HMGN2P26,
RP11-321E2.12, RP11-536C10.21, SCGB1D4, OR6P1, NDUFS5P6, OR4C12, OR6C76, VN1R74P, MARK2P5, RP11-468N14.12, OR4K2, NKAIN4, RP11-235G24.2, SERPINA13P, RAB28P1, KIR3DP1, CTD-2345H1.1, IGKV3-34, RP11-265D19.7, RP11-88E18.1, IGHV3-54, RP11-483E23.3, OR4K3, RP11-324H7.1, RP11-552J9.6,
OR5J2, NICOL1, IGHV1OR15-9, FGF8, MTND3P8, RP11-111G20.3, CUX2P1, CTRL, PRRT2, OR51V1, OR5M5P, KATNBL1P1, RP11-434J24.3, IGHV8-51-1, MTCO1P49, RP11-309H21.4, OR8V1P, IGHVIV-44-1, RP11-226P1.1, OR6C7P, CTD-3051L14.13, RP11-536C10.14, IGHV3-33-2, OR5M14P, CTC-661I16.2,
RP11-691N7.6, AC003045.1, FABP5P13, RP11-603B24.6, AC091069.1, OPRPN, RP1-321E8.4, SOCS2P2, FAHD2CP, OR2T3, AC005752.10, OR6C75, OR4G4P, AC079776.6, RP13-577H12.3, CYCSP26, YWHAQP9, RP11-536C10.17, LL22NC03-23C6.12, OR4C50P, OR5T3, CTD-2576D5.3, OR4K16P, CFC1B, AC245015.1,
INSM2, ROBO2P1, H4C3, RP11-490P13.2, MTND6P17, OR6C74, RP11-370P15.1, HMGB3P5, FABP5P4, FBLL1, RP11-622J9.1, OR2AH1P, OR5G1P, SCAMP5, CTD-2564P9.3, APOOP1, APOBEC3AP1, RP11-272P10.3, TUBB4BP6, RPL7P9, CD37, RPL7AP13, AGGF1P9, RP11-666A1.7, OR8K2P,
RP11-182E14.1, AC104698.2, FTLP13, RP11-408E1.1, RP11-603B13.1, OR11G1P, AC092601.1, CSAG1, ART2BP, OR2AS2P, AP000949.1, RP11-21C4.5, OR52E8, MTND4LP1, OR2W4P, RPL36P1, H4C7, OR9G2P, RP11-324J13.3, NDUFAF8, RPS2P25, SLC18A3, AL031601.5, AC005176.3, OR5G4P,
KCNK18, GS1-383H3.6, OR4A9P, KLK6, RP1-197J16.2, AC009313.2, RP11-85L21.5, AC009161.1, MRPS33P4, RPS29, RP11-440L16.1, HMGB3P16, EI24P3, RP11-157B13.13, RP11-157B13.3, RP11-485B17.5, RP11-149P14.1, RP11-135M8__A.1, KRTAP25-1, IGKV3-25, OR2Y1, OR4C48P, RP11-759A9.2, ARAFP3, LELP1,
OR4U1P, RP1-69B13.2, IGKV2-26, TUBB4BP4, PDSS1P2, CNTN6, RP11-118H4.3, TRIM60P11Y, OR4A3P, RP11-450H5.4, RP11-275O18.1, OR2J4P, OR5A1, OR5BE1P, CRYGB, RP11-769N22.2, RP11-405P11.1, RP11-373N24.2, NANOGP10, AC098592.7, KRT18P45, OR6C68, DEFB108C, ARHGEF26, RP11-1057N3.2,
RP11-362B23.1, DPP6, RP11-448N3.1, S100A7P3, MTND2P7, RP11-983G14.5, MIXL1, CTD-2062F14.2, VN1R79P, KNOP1P1, ZNHIT1, RP3-455E7.1, OR7G1, AC002127.2, H2BC16P, RP11-104D21.2, H2AC9P, CDIN1, PPP1R2C, SDAD1P3, CTD-2267G17.2, CTD-2358C21.2, ATP6AP1, RP11-654C22.1, OR4D7P,
TMPOP2, REXO1L3P, MED28P6, RP11-321L2.3, KRTAP19-4, PLCE1P1, EEF1A1P31, RP11-468N14.4, AL591704.9, RP1-202I21.3, MZT2A, RP11-23B5.2, OR14C36, OR4C14P, RP11-137D19.1, AC008746.9, HMGB3P26, GAGE12E, AC007322.5, NICN1, LMAN2L, OR2L8, RP3-433G13.1, CCDC157, RP11-618I10.4
